cerebellum
Rattus norvegicus, TISSUES (Jensen lab), experiments channel; confidence from 1 to 5

A large dorsally projecting part of the brain concerned especially with the coordination of muscles and the maintenance of bodily equilibrium, situated between the brain stem and the back of the cerebrum , and formed in humans of two lateral lobes and a median lobe.

Identifier: BTO:0000232
Parent terms: part of metencephalon
Child terms with annotated genes: hypophysis (2877)
Aspect: BrendaTissueOBO
Further genes annotated only to more specific terms: 1443

Genes annotated directly: confidence 0, Array (540):
Blvra, Kcnab3, Cyp2c11, Bak1, Slc6a20a, Gabra4, Myc, LOC103689933, Matk, Mme, Ptger3, Rad51ap1, Grik1, Thrsp, Amelx, Lgr4, Fcer1a, Kcnc4, Cyp2e1, Csn3, Mmrn1, Sele, Cyp2b3, Exoc7, St18,
Asph, Aadat, Pik3c3, Fgb, Slc17a1, Pde7a, Erbb4, S1pr1, Dpep1, Cep95, Cryaa, Il1rap, Syt11, Cd79b, Bcl2, Bbip1, Ddx39a, P2rx3, Or4c52, Slc14a2, Unc5b, Pln, Cd5, Pzp2, Ngfr,
Tmem120a, Arl5a, Ap4s1, Cyp2c23, Dcaf11, Crhbp, Arl2, Tmeff1, Cyp1a2, Sult1d1, Ptpn11, Inpp4b, Gja5, Msx2, Htr2a, Msn, Ctnnd2, Chrm4, Slc22a5, Tcea2, Phaf1, Cspp1, Il1a, Pla2g5, Slc12a1,
Cyp1a1, Adcy8, Mgat3, Fgfbp3, Gpr15lg, Nppc, Prkd3, Ugt2b35, Chrm1, Prl8a4, Gzmn, Klrb1a, Scgb1d4, Cyp2g1, Bcl2l2, Kcne1, Cd55, Pex11a, Col8a1, Atp4a, Slit1, Ccdc141, Padi4, Dpys, Chdh,
Acp3, Kcnt1, Klk1c12, Notch1, Nlrp6, Ccnb1, Slc13a3, Capn3, Irs2, Ldb3, Glra3, Ahr, Cyp26b1, Kitlg, Kcnma1, Cps1, Mep1a, Tlcd1, Frmd6, Cntn6, Il9r, Sgta, Oprk1, Cox8b, Clk3,
Cst8, Rhbdl1, Gpt, Ppig, Brca1, Snap91, Akr1c3l1, Cdkn1a, Sycp3, C1qc, Ykt6, P22k15, Aqp9, Erbb3, Adra2a, Mgll, Syngr1, Hivep1, Pik3r3, Rasl11a, Myl11, Grik5, Npr1, Si, Zc3hc1,
Cdc25b, Rasgrp1, Adra2c, Fshr, Mrgprf, Lbr, Hnrnpm, Rock2, Fdxr, Pik3r1, Cntfr, Kcnj12, Rgs19, Rplp1l3, Dpp4, Cd53, Fmo1, Hyal2, Vipr1, Ucp3, Ptgs2, Adcyap1r1, Pip, Kcnq3, Cerkl,
Ms4a2, Zfp292, Trib3, Slc19a1, Hal, Prpmp5, Nr2f2, Grpca, Cbfa2t2, Spam1, Kcna4, Tacr3, Pdlim5, Sox13, Sp4, Gne, Hip1, Rab13, Ahsg, Cblif, Ninj1, Mtpn, Kcnj16, Xylt2, Prrg1,
Sstr3, Stat5b, Rpa2, Kalrn, Ptgfr, Cnga3, Afdn, Tardbp, Ints13, Met, Plcb3, Htr2c, Pfkfb3, Lyn, Kcnj3, Slc16a7, C3, Ccl11, Gcnt1, Ccnc, Ebf1, Crygc, Pde4d, Ifngr1, Arr3,
Vps39, Taok1, Lrfn4, Stat5a, Slc15a1, Foxa3, Syt3, Cntn2, Fga, Zeb1, Lmnb1, Dlg2, Sh3gl1, Prl8a7, Laptm4a, Gna12, Casp1, B4galt1, Slc7a3, Apol3l1, Pon1, Cryba1, Wt1, Ankrd24, Cgref1,
Wasl, Lta, Acsm3, Il1b, Bok, Grin2a, Cth, Arnt, Camk2n1, Chp1, Chrnb4, Trh, Folh1, Kcnj1, Jak1, Acvr1, Ddr2, Cdc42bpa, Csnk1g2, Slc3a1, Pax4, Hsd3b5, Psen2, Nup155, Tmod1,
Aldob, Slc35f6, Cpg1, Gabra3, Asgr1, Zcchc8, Mmp11, Reg1a, Kcnj14, Ifnar1, Ppp2r2c, Gsta3, Capn8, Asic1, Gprc5c, Fas, Sycn, Tcf21, Egr4, Cav3, Kcnmb1, Nexn, Ttpa, Acads, Chrm5,
Htr7, Sgk2, Sell, Slc23a3, Pbsn, Serpini2, Col10a1, Semg1, Palm2akap2, Cd38, Itgb7, Kifc3, Fbxo30, Gad2, Cdc42bpb, Top2a, Pdhx, Nfasc, Dlc1, Ripk3, Atrx-2, Slc10a2, Syt12, Tpo, Chrm2,
Ncs1, Mpzl1, Spp2, Tpbpa, Kctd15, A2m, Hpd, Cwf19l2, G0s2, Aldh1l1, Naa16, Slc6a9, Xpo7, Gbp2, Kcnn2, Vegfb, Kat5, F1LVL9_RAT, Nos1, Bub1b, Cacnb4, Entpd2, Gfra2, Sult5a1, Cyp24a1,
Inhba, C8b, Fat1, Thop1, Pdp2, Otc, Fkbp1b, Syk, Pou3f3, Il6, Amhr2, Dspp, Adgrl3, Nsf, Cyp2c13, Hk2, Ptpn21, Mgat2, Nrg2, Kbtbd12, Glp1r, Acot2, Tnr, Mrto4, Mbl1,
Slc14a1, Kcnj6, Ccl20, Tjp2, Bmp7, Tg, Teddm1a, Kcnab1, Map4k1, Exosc9, Bpifa2, Stx7, Uncx, Coro7-2, Apba3, Ly6c, Egln3, Mgst2, Ndufs1, Pik3ip1, Serpinb3a, Hint1, Ampd1, Ptpre, Atp12a,
Limk1, Olr1, Htr4, Osbpl2, F1M7Z6_RAT, Mxd4, Homer3, Mvk, Map4k4, Gip, F1LW26_RAT, Cyp4a8, Igsf6, Scn4a, Fut2, Muc2, Slc25a26, Trim23, Bmp2, Cckar, Man2a1, Fcgr2a, Grm2, Crk, Rnase3,
Il4, Snap29, Tnni3, Defb1, Tns1, D4AED7_RAT, Slc9a2, Slfn2, Gjb2, Fez2, Akr1c14, Myl1, Smcp, Hnmt, Pts, Slk, Mpst, R3hcc1, Map3k3, Cyp17a1, Oprm1, Septin4, Pgr, Gclc, Lepr,
Klhl41, Nos2, Gabra2, Nr0b2, Lcat, Slc1a2, Prodh2, Actr2, Tmt1b, Nat2, Hbegf, Sstr4, Vom2r75, Ogt, Ptgr3, Nme6, Rph3a, Begain, Gsr, Rabep2, Bmp3, Slc6a5, Ranbp3, Tmem255b, Grm7,
Nbl1, Rock1, Hipk3, Snrk, Clcn5, Cyp7a1, Tgm4, Slx9, Egfr, Azgp1, Kcnj13, Agtr2, Cd3g, Tpm2, Epha5, Ppp1r9a, Cyp2c6, A0A0G2K8X5_RAT, Kcna2, Mtr, Serpina1, Smarca4, Cenatac, Vav2, Vgf,
Rassf5, Thbd, Ghsr, Fgfr1op2, Vtn, Rab8a, Pank2, Fgg, Atp2b4, Cd247, Scgb2a1, Cntn4, Cldn7, Ireb2, Cd86, Tnc, Atxn3, Ambp, Scgb1d2, Psmd10, Cit, Hpcal4, F10, Pdgfa, Il3,
Rabggta, Nipsnap2, Phkg1, Cox6a2, Cmc2, Eva1a, Mpp3, Dnase1, Nppa, Mapre1, Hbe2, Scn8a, Cfp, Mapk1, Rnf4

Genes annotated directly: confidence 2, Array (413):
Scp2 Mtfr2 St13 Dpysl4 Ap2m1 Mtarc2 Ncdn Akr7a2 Cadps Ppp2r2a Gsto1 Slc6a1 Agtpbp1 Pxn Psmb3 Ndufa5 Hk1 Atp5mc2 Ctsd Eftud2 Cabin1 Gdi1 Nckap1 Vdac1 Ndufb6
Reep2 Gria2 Eno2 Hprt1 Snn Capza2 Got1 Pex14 Ppib Cdc123 Abcd3 Nktr Ntm Sh3gl2 Stip1 Jun Ccndbp1 Ndufa8 B4galt6 Psat1 Dync1i1 Hspb6 Eef1a2 Pip5k1c Ndufb10
Cxxc5 Aopep Pkia Uqcc2 Gatm Cpsf7 Dgkz Map1a Dnajc5 Hmga1 Mif Atp5mc1 Pcbp4 Mfsd12 Slc32a1 Trim63 Ndufv2 Lin7a Vsnl1 Map3k12 Sirt2 Cadps2 Nefh Nrxn2 Mapk6
Cyp51 Gabbr1 Idh3g Fxyd1 Slc3a2 Rcn2 Cntnap1 Camk2d Pkib Arf5 Gas7 Atp9a Igfbp2 Abi2 Cox7a2l Psmd11 Flot1 Lrrc59 Acox1 Vamp1 Enpp2 Pi4kb Tesc Gnao1 Trim3
Agt Scn1b Cops7a Sv2a Snrnp70 Pitpna Pkm Mat2a Glud1 Slc12a5 Atp6v1b2 Kif13a Ca2 Ckmt1 Igf2 Marcks Cdk17 Lsamp Gdi2 Phb2 Bin1 Tom1l2 Tmem47 Scn2a Csrp1
Cyb5r3 Aatk Bsg Fez1 Gde1 Fyn Sdha Sdc4 Tyro3 Fkbp4 Klc1 Kcna1 Slc6a17 Gap43 Dynlrb1 Atrn Cyfip2 Pigr Nfyc Grb2 Ugt8 Fis1 Selenow-2 Prune2 Uba52
Ank3 Slc25a11 Pea15 Zranb2 Elavl4 Fabp5 Plpp3 Sfxn3 Prkcg Fat2 Me1 Arf1 Inpp4a Prkce Ppp2cb Nrxn3 Ap2b1 Gpx4 Map2 Slc1a6 Arl3 Cdipt Wdfy3 Syp Tcf4
Nsg1 Tnk2 Cplx2 Ppdpf Use1 Nfib Gria1 Taf6 Slc4a4 Cdc37 Atp5pd Slc6a15 Prkar1b Rpl29 Mapk8ip2 Vim Reln Psmc4 Stk39 Hpcal1 Mag Cat Gstm3-2 Cryab Matr3
Pygm Cnp Cxcl14 LOC103690022 Adgrl1 Stx1b Nell2 Cited2 Tuba4a Pomp Pi4ka Ina Nfix Prkcd Dync1h1 Fdps Zfp706 Anp32a Ndufb2 mt-Nd6 Vps33a Itga7 Pdk2 Tubb2b Grin2c
Nudt4 Mt3 Ddt Grin1 Cyc1 Ywhab Mprip Srsf5 Gria4 Prkcz Cdk16 Syn2 Nrn1 Anapc5 Ndufc1 Tst Gabrd Dbi Ndufb3 Pygb Dync1li2 Dock9 Nedd8 Gls Ctbp1
Gabrb2 Rnf112 Maf Cd9 Kcnc3 Ppp3r1 Ppp1r16b Idi1 Ca4 Dbp Tubb5 Snrpd3 Apbb1 Ndufs8 Ndrg3 Rab6a Ndufs7 Timm17a Ap2s1 Foxn3 Clta Nucleolin Grm1 Ppt1 Nptx1
Prdx6 Polr2f Atp6v1f Cnksr3 Dlst Bad Slc2a1 Acot7 Ppp2ca Ptma Napa Pdha1 Csdc2 Itih3 Sptbn2 Gucy1b1 Plekho1 Phf20 Fkbp1a Psmc5 Mapk3 Mxi1 Pmp22 Iqsec1 Hspa4
Psmc1 Nedd4 Cnr1 Ddx39b Huwe1 Tle5 Tpm1 Thra Gnb1 Ndufb5 Nr2f1 Sptan1 Eif4h Nptx2 Becn1 Tkt Nptn Elob Uqcrc2 Tomm6 Vps4a Mycbp2 Nefl Eif5b Qdpr
Jup Vamp2 Mcrs1 Plekhm2 Csnk2b Calb2 Ptms Map2k2 Sart1 Blmh Nsfl1c Ppp1ca Raf1 Ednrb Fam162a Dpm2 Ndufa9 Akap12 Rhob Chn1 Edf1 Nefm Hnrnpk Kcnh3 Slc12a2
Nolc1 Smc1a Ndufa6 Dctn1 Exoc3 Fkbp2 Tango2 Gtf3c1 Nudc Lrpap1 Atp2a3 Ccnl1 Socs7 Atp2b3 Gstm1 Pfkm Eif2b3 Ndufa3 Celf1 Pkp4 Synj1 Sirpa Bnip3l Cuta Smarcb1
Higd2a Psmd4 Hgs Dhx9 Pc Dnm1l Lxn Ptprz1 Mal Pde4b Cops8 Atp1a3 Ptn Col1a1 Klhdc3 Scn1a Cplx1 Kcnk1 Cltb Syt4 Pdzd4 Plcb4 Hmgcs1 Rapgef4 Dkc1
Csad Nap1l4 Hivep2 Calu Psmb6 Myl12b Cnrip1 Atp5f1d Gabbr2 Apod Atp2b2 Mgst3 Pak1

Genes annotated directly: confidence 1, Array (555):
Aagab, Abat, Abcb6, Abcc9, Ache, Acsl6, Actc1, Acvr1c, Adap1, Adarb1, Adcyap1, Add3, Adissp, Adk, Adprh, Aebp1, Afp, Aggf1, Agxt, Aimp2, Ak1, Ak3, Akap1, Akr1d1, Alas1,
Alb, Aldh3a2, Alox15, Amigo1, Anapc16, Ap1b1, Ap1s1, Ap2a2, Apba2, Apbb3, Apc, Apeh, Apob, Aqp4, Arc, Arfgap2, Arhgef4, Arl6ip4, Arrb2, Art2b, Asic2, Atf2, Atg13, Atp13a1, Atp1b2,
Atp2b1, B4galnt1, Bacc1, Bag6, Bcar1, Bcat1, Bckdha, Bcl2l1, Bcl2l11, Bdh1, Bdnf, Bicd2, Bmal1, Boc, Bpifa2f, Bpnt1, C7h22orf23, Cabp1, Cacna1a, Cacna1b, Cacna1c, Cacna1d, Cacna1g, Camk4, Camkk1,
Camkk2, Cap1, Cap2, Casp3, Cast, Cavin3, Ccdc124, Ccne1, Cd200, Cd47, Cdh8, Cdk5, Celf2, Celsr3, Cgm4, Cgrrf1, Chrna7, Chst10, Ciao1, Cibar1, Cirbp, Clip2, Cnksr2, Cntn1, Comt,
Coq3, Coro1a, Coxfa4l2, Cpt1b, Crhr1, Crmp1, Crygd, Cs, Csnk1a1, Csnk2a1, Cspg5, Csrp2, Cx3cl1, Cyp1b1, Cyp2d4, Cyp4a1, Dao, Dapk3, Dbn1, Dbnl, Dclk1, Deaf1, Dgcr6, Dgka, Dgkg,
Dhcr7, Dhx36, Dlat, Dlg1, Dlg4, Dlgap1, Dlgap4, Dmac2, Dnaaf9, Dnaja3, Dnajb5, Dpp6, Dpysl2, Drd3, Dus1l, Dusp5, Edem3, Ehmt2, Eid1, Eif2b4, Eif2b5, Endod1, Ensa, Epb41, Ephx2,
Ercc1, Esrra, Evi5, Evl, Fabp3, Fabp6, Fabp7, Faim2, Fam241b, Farsa, Fasn, Fbxo2, Fbxo21, Fen1, Fgf9, Fgfr1, Fgfr2, Fkbp3, Flnc, Fmc1, Fn1, Fn3k, Fntb, Fosl2, Frmd5,
Fzd1, Gabra1, Gabra5, Gabrg2, Galt, Gamt, Gas6, Ggh, Ghr, Ghrh, Git1, Glmn, Glra1, Gls2, Gmpr, Gnb5, Gnmt, Gnpat, Gnrh1, Gon7, Gpam, Gpc1, Gpd2, Gphn, Gps1,
Gramd4, Gria3, Grid2, Grik2, Grip2, Grk2, Grk6, Grm3, Gse1, Gsk3a, Gsk3b, Gss, Gstk1, Gstt2, H2ax, Hgf, Hif1a, Hmgcr, Hmgcs2, Hmox2, Hnf4a, Hpca, Hr, Hras, Hs6st1,
Hsd11b1, Hsf1, Htr3a, Ifitm10, Ift46, Il12b, Il13, Il15, Il1r1, Il33, Imp3, Ing4, Ino80e, Ins2, Insrr, Ipo7, Irgq, Itgae, Itpka, Itpr3, Jak2, Kars1, Kcna5, Kcnab2, Kcnc2,
Kcnd3, Kcnj11, Kctd13, Kiaa0930, Kif3c, Kit, Klk6, Kras, Krt10, Kyat1, L1cam, Lemd2, Lenep, Leo1, Lep, Lgals1, Lhcgr, Lipa, Lox, Lpar1, Lrp3, Lysmd4, Lztr1, M0R6H0_RAT, M0RCC9_RAT,
Madd, Manea, Maob, Map1b, Map2k5, Map6, Mapk12, Mapk8ip1, Mapk9, Mark3, Max, Mcf2l, Mcpt1l1, Mecr, Med13l, Mfge8, Mios, Mllt3, Mlst8, Mrpl23, Mrpl38, Mrpl40, Mrpl45, Mrpl58, Mtdh,
Mtmr7, Mtor, Mtrf1l, Myh11, Myh3, Myl9, Mylk2, Myrf, Myt1l, Nat1, Ncam1, Ncaph2, Nectin1, Nek9, Nf1, Nfia, Nipbl, Nnat, Nos1ap, Npy, Nqo1, Nr1d1, Nr1h2, Nr2f6, Nras,
Nrk, Ntf3, Ntrk2, Ntsr2, Ola1, Opcml, Oplah, P2ry12, Pacs1, Padi2, Paqr3, Parp1, Patj, Pax6, Paxx, Pcsk7, Pcyt2, Pde2a, Pde4a, Pde6d, Pdgfra, Pdp1, Pdpk1, Pdyn, Pex6,
Pfdn2, Pfkfb1, Phldb1, Phrf1, Pias2, Picalm, Pik3r2, Pim3, Pip4k2c, Pisd, Plaat3, Plcb1, Plcg1, Pld1, Plec, Pllp, Pnck, Pnlip, Pnn, Pnoc, Polb, Ppa2, Ppard, Ppif, Ppm1a,
Ppp1r12a, Ppp1r1a, Ppp1r2, Ppp1r21, Ppp1r9b, Ppp3cb, Ppp5c, Ppt2, Prdm2, Prim1, Prim2, Prkaa2, Prr13, Psmc3, Psmd13, Ptgir, Ptpmt1, Ptpn23, Ptpra, Ptprc, Ptprm, Ptprr, Pxmp2, Rab11fip5, Rab12,
Rab3a, Rab4a, Rab4b, Rab7a, Rabgap1l, Ralgapa1, Ralgds, Rara, Rasa2, Rasgrf1, Rasl11b, Rassf2, Rb1, Rbfox2, Rbl2, Rbm10, Ret, Rev1, Rfc1, Rfc4, Rfk, Rgs4, Rgs8, Rictor, Rida,
Rims1, Rnf157, Rnpep, Rpap2, Rpl30, Rpp21, Rps6ka1, Rragb, Safb, Samd1, Scaf4, Scarb1, Scd, Schip1, Sdc1, Sdc3, Sdhaf2, Sds, Sema6b, Septin8, Serinc5, Serpine2, Serpinh1, Set, Sgk1,
Sh2b1, Sh2b3, Sigmar1, Slc11a2, Slc12a4, Slc16a1, Slc16a6, Slc1a1, Slc22a3, Slc24a2, Slc25a10, Slc25a23, Slc28a2, Slc30a4, Slc6a8, Slc7a5, Slc8a1, Slco1a2, Sncb, Sod3, Sord, Speg, Spire1, Spon1, Spop,
Sprr1a, Srd5a1, Ssrp1, Sst, St3gal2, St3gal5, Stard3, Stk25, Stmn4, Strn4, Stx12, Stx4, Stx5, Stx8, Sult2a1, Sumo1, Supt5h, Supv3l1, Svop, Syn1, Taf10, Tcf12, Tcf3, Tcp11l2, Tef,
Tff3, Tfrc, Tgfbr3, Timm10b, Tmem59, Tmod2, Tmsb10, Tnfrsf21, Tnfsf13, Tnrc6b, Tpst2, Trap1, Trappc14, Trappc3, Trim32, Trpc1, Tsc2, Tubb4b, Tubg1, Tubgcp4, Txn2, Txnl4b, Txnrd2, Ubac2, Ube2a,
Ube2e3, Ube2g1, Ube2g2, Ubtf, Ugt1a1, Ulk2, Unc119, Unc13c, Usp19, Vcan, Vegfa, Vom1r97, Vps45, Wbp4, Wdr74, Wsb2, Xpnpep1, Ybx1-ps3, Yipf3, Zbtb38, Zdhhc5, Zfp106, Zfp111, Zfp148, Zfp180,
Zfp280d, Zfp692, Zftraf1, Zmat3, Zup1

Genes annotated directly: confidence 3, Array (118):
Actb, Aldoa, Aldoc, Aplp2, Apoe, App, Atp1a1, Atp1a2, Atp1b1, Atp2a2, Atp5f1a, Atp5f1b, Atp5f1e, Atp5po, Atp6v1a, Btg1, Calb1, Calm1, Camk2b, Cdc42, Chn2, Ckb, Cox4i1, Cox5a, Cox5b,
Cox6a1, Cox7b, Cox8a, Crp, Cst3, Cycs-ps9, Dnm1, Eif4a2, Eno1, ENSRNOP00000040703, Gabarapl2, Gabra6, Gad1, Gapdh, Gfap, Glul, Grina, Hnrnpu, Id2, Itpr1, Kcnc1, Klf9, Ldhb, LOC102555453, LOC687780-2,
Mapt, Mbp, Mdh1, Mdh2, Mobp, Mpc1, mt-Co1, mt-Co2, mt-Cytb, mt-Nd1, mt-Nd2, mt-Nd4, mt-Nd5, Mthfr, Ndrg2, Ndrg4, Ndufb8, Ndufb9, Neurod1, Olfm1, Park7, Pcp4, Pebp1, Pfkp, Pgam1,
Pgk1, Pja2, Plp1, Ppial4d, Ppp1cc, Ppp2r1a, Ppp3ca, Prkcb, Prnp, Psap, Psmb5, Ptgds, Pvalb, Rpl17-2, Rpl23a, Rpl24, Rpl26, Rpl9, Rps15, Rtn1, S100b, Slc1a3, Slc25a4, Slc25a5, Snap25,
Snrpn, Sparc, Sparcl1, Spock2, Stxbp1, Tagln3, Tecr, Tf, Thy1, Tmsb4x, Ttc3, Ttr, Tuba1a, Uqcrfs1, Ywhae, Ywhag, Ywhah, Ywhaq
